# gonad

Organism: Drosophila melanogaster
Source: FlyBase phenotype annotations (phenotypic class, or the anatomical structure affected)
Further genes annotated only to more specific terms: 1369

The organ of the reproductive system in which the germ cells reside.

Genes whose perturbation gives this phenotype (44):
- abd-A (abdominal A): abd-A<iab4-302> (precursor) PMID:7958445; abd-A<iab4-302> (precursor) PMID:7600996; abd-A<iab4-302> (precursor) PMID:1358590; 12 more
- Abd-B (Abdominal B): Abd-B<D101.3> (precursor) PMID:9435287; Abd-B<unspecified> (precursor) PMID:9435287
- arm (armadillo): arm<1> PMID:7958445
- ball (ballchen): ball<2> (larval stage) PMID:24876388
- bgcn (benign gonial cell neoplasm): bgcn<QS2> PMID:10924476; bgcn<z2-1748> PMID:10924476; bgcn<z2-3112> PMID:10924476; 3 more
- btz (barentsz): btz<1> (adult stage, maternal effect) PMID:9012526; btz<1> (embryonic stage, maternal effect) PMID:9012526
- cta (concertina): cta<5> PMID:7958445
- Dlg5 (Discs large 5): Dlg5<5D48> PMID:25795662
- dsx (doublesex): dsx<D> (adult stage) PMID:33788836; dsx<D> PMID:2612376; dsx<M> PMID:2612376; 1 more
- e(y)3 (enhancer of yellow 3): e(y)3<EMSl> (embryonic stage)
- en (engrailed): en<56> PMID:7958445; en<4> PMID:9435291
- ena (enabled): ena<C14-06> (embryonic stage) PMID:23300733
- foi (fear-of-intimacy): foi<20.71> (embryonic stage) PMID:15509557; foi<20.71> (embryonic stage) PMID:16481356; foi<unspecified> (precursor) PMID:9435287
- gwl (greatwall): gwl<Sr3> PMID:17997611
- hh (hedgehog): hh<18> PMID:7958445
- hop (hopscotch): hop<2> (maternal effect) PMID:14602078
- Invadolysin (invadolysin): Invadolysin<1> PMID:15557119; Invadolysin<4Y7> PMID:15557119
- l(1)dd3 (lethal (1) discs degenerate 3): l(1)dd3<1> (larval stage, male)
- Lam (Lamin): Lam<14> (male & pharate adult) PMID:15996653
- lncRNA:iab4 (long non-coding RNA:iab4): lncRNA:iab4<302> (precursor) PMID:7600996; lncRNA:iab4<166> (precursor) PMID:7958445; lncRNA:iab4<45> (precursor) PMID:7958445; 4 more
- lola (longitudinals lacking): lola<e76> (embryonic stage 14) PMID:29212035; lola<22.05> (embryonic stage) PMID:24927896; lola<KO.T> (embryonic stage) PMID:29212035; 1 more
- mid (midline): mid<B23> (embryonic stage) PMID:24927896
- mxc (multi sex combs): mxc<G43> (female) PMID:28306023; mxc<1> (larval stage) PMID:37281385
- mys (myospheroid): mys<1> (embryonic stage) PMID:30553808
- par (paralog): par<X1122> (maternal effect, heat sensitive) PMID:6809528
- Pen (Pendulin): oho31<k14401b> (larval stage) PMID:7790349
- pgc (polar granule component): pgc<a.hs> PMID:8953037
- pum (pumilio): pum<unspecified> (larval stage) PMID:15182671
- shg (shotgun): shg<R69> (embryonic stage) PMID:16481356
- Six4 (Six4): Six4<131> (embryonic stage) PMID:11470409; Six4<289> (embryonic stage) PMID:11470409
- Sry-delta (Serendipity delta): Sry-δ<SF1> (male) PMID:1516821; Sry-δ<SF2> (male) PMID:1516821
- Stat92E (Signal-transducer and activator of transcription protein at 92E): Stat92E<06346> (embryonic stage, maternal effect) PMID:14602078
- Strip (Striatin interacting protein): Strip<jam> (male, third instar larval stage) PMID:31164352
- Sxl (Sex lethal): Sxl<M1,f3> PMID:8601491; Sxl<M1> PMID:2612376; Sxl<f1> PMID:2612376; 3 more
- tin (tinman): tin<346> PMID:9435291
- tll (tailless): tll<L1> PMID:7958445
- tra (transformer): tra<1> PMID:9927588; tra<1> PMID:8601491; tra<unspecified> PMID:2612376; 2 more
- tra2 (transformer 2): tra2<unspecified> PMID:2612376; tra2<B> PMID:11861560
- Tre1 (Trapped in endoderm 1): Tre1<sctt> PMID:12242239
- trg (trithoraxgleich): trg<unspecified> (precursor) PMID:9435287
- trx (trithorax): trx<unspecified> (precursor) PMID:9435287
- tud (tudor): tud<tux46> (maternal effect) PMID:15495201
- upd1 (unpaired 1): upd1<YM55> (ectopic & embryo) PMID:14602078
- zfh1 (Zn finger homeodomain 1): zfh1<hs.PL> (precursor) PMID:9435286

Identifier: FBbt:00004858
Parent terms: is a multicellular structure; part of reproductive system
Child terms with annotated genes: gonadal sheath (11); fusome (59); ovary (966); testis (591); ring canal (66); gamete (180); gonadal somatic stem cell (47); larval testis (1)
